Organism: Homo sapiens
Source: Enrichr library Jensen DISEASES
Set type: genes associated with a disease
Resource: http://diseases.jensenlab.org/

Genes (13):
CD40LG, UPK2, TAC1, PPIG, TRPV1, NGF, UPK3A, TNF, TACR1, SHPK, PTGS2, FOS, IL6

Gene set: Cystitis
